PMC2766255-pone.0007651.s003.xls-GO29 Transcription Factors-TCF8 ZEB1
Homo sapiens, Enrichr library Rummagene transcription factors

Study: PMC2766255
Set type: gene sets mined from supplementary tables of open-access papers
Resource: https://rummagene.com/

Genes (52):
BCL6, BHLHE40, BTG2, CEBPB, CITED2, CREG1, DEK, DLX5, EGR3, ELK3, ELL2, ETV5, FOSL2, GATA3, HCFC2, HMGA1, HMGB2, HOXA9, HTATIP2, IRF6, IRX5, KDM5B, KLF3, KLF4, KLF5,
MAF, MSX2, MYCL, MYCLP1, NFIB, NFIL3, NOTCH2, NR2F2, POLR3K, PPARA, PPARD, PTTG1, PTTG2, PTTG3P, RARG, RORA, RXRA, SOX9, SP110, TRIM16, TRIM16L, TRIM29, VDR, VEZF1, YBX3,
ZFP36L2, ZNF880
